Organism: Homo sapiens
Source: Probes & Drugs

Targets (5):
- CHRM1 (cholinergic receptor muscarinic 1): agonist; biochemical pActivity 5.48
- CHRM2 (cholinergic receptor muscarinic 2): biochemical pActivity 5.48
- CHRM3 (cholinergic receptor muscarinic 3): biochemical pActivity 5.48
- CHRM4 (cholinergic receptor muscarinic 4): biochemical pActivity 5.48
- SIGMAR1 (sigma receptor chaperone 1): agonist; biochemical pActivity 6.07

Compound: Blarcamesine
